Set: PMC8302622-41598 2021 94442 MOESM11 ESM.xlsx-Pkd1 Down Pkd2 Up GSEA-Unnamed 1
Species: Homo sapiens
Database: Enrichr library Rummagene signatures
Study: PMC8302622
Set type: gene sets mined from supplementary tables of open-access papers
Resource: https://rummagene.com/

Labelled up (35):
ARHGAP28, ARHGEF3, BEND4, CAMK1D, CDH6, CHPT1, CPNE8, CXCL10, DCLK3, DSP, GSTM1, GSTM5, HPGDS, LGALS9, LGALS9B, LGALS9C, LIMCH1, MTCL1, MX1, MX2, OAS1, OAS3, PKHD1, PTPDC1, RASGEF1B,
RASL11B, RTP4, SLC44A3, SLC6A17, SLCO4A1, TNFRSF1B, TSPAN8, USP18, USP41P, WNT5B
